Organism: Danio rerio
Source: Alliance of Genome Resources disease annotations
Evidence codes: IEA electronic annotation

Associated genes (5):
- irf4a (interferon regulatory factor 4a): implicated via orthology, IEA based on IRF4 (Hsa)
- irf4b (interferon regulatory factor 4b): implicated via orthology, IEA based on IRF4 (Hsa)
- rc3h1b (ring finger and CCCH-type domains 1b): implicated via orthology, IEA based on Rc3h1 (Mmu)
- rc3h1a (ring finger and CCCH-type domains 1a): implicated via orthology, IEA based on Rc3h1 (Mmu)
- irf4l (interferon regulatory factor 4 like): implicated via orthology, IEA based on IRF4 (Hsa)

Further genes annotated to more specific terms (19):
ccl20a.3, ccl20a.4, ccl20b, ccl20l, ccr6a, ccr6b, cdkn2, clu, havcr2, hif1aa, hif1ab, il4, mhc2d8.45b1, mhc2dab, mhc2dbb, mhc2dcb, mhc2dgb, sod2, stat4

Disease: peripheral T-cell lymphoma
A mature T-cell and NK-cell lymphoma includes a group of T-cell lymphomas that develop away from the thymus.
Identifier: DOID:0050749
Synonyms: peripheral T-cell lymphomas
Parent terms: is a mature T-cell and NK-cell lymphoma; is a T-cell non-Hodgkin lymphoma
Child terms with annotated genes: primary cutaneous T-cell non-Hodgkin lymphoma (19)
